Organism: Homo sapiens
Source: Human Phenotype Ontology gene annotations (part 1 of 2)

Genes with this phenotype in their diseases (419):
- OSTM1: Autosomal recessive malignant osteopetrosis (ORPHA:667, very frequent)
- MS4A1: immunodeficiency, common variable, 5 (OMIM:613495, 1/1)
- GLUL: congenital brain dysgenesis due to glutamine synthetase deficiency (OMIM:610015, 1/1)
- MIR140: spondyloepiphyseal dysplasia, nishimura type (OMIM:618618, 2/3)
- DSG1: severe dermatitis-multiple allergies-metabolic wasting syndrome (OMIM:615508, 3/3)
- IGKC: Recurrent infections associated with rare immunoglobulin isotypes deficiency (ORPHA:183675, frequent); IMMUNOGLOBULIN KAPPA LIGHT CHAIN DEFICIENCY (OMIM:614102, 1/1)
- GATA2: GATA2 deficiency spectrum (ORPHA:228423, frequent)
- NSD2: Wolf-Hirschhorn syndrome (ORPHA:280, occasional)
- SH2D1A (SH2 domain containing 1A): X-linked lymphoproliferative disease due to SH2D1A deficiency (OMIM:308240, 2/6)
- FOXP2: 7q31 microdeletion syndrome (ORPHA:251061, occasional)
- STAT1: autoimmune enteropathy and endocrinopathy - susceptibility to chronic infections syndrome (OMIM:614162)
- IGHM: autosomal recessive agammaglobulinemia 1 (OMIM:601495); Autosomal non-syndromic agammaglobulinemia (ORPHA:33110, very frequent)
- ZNHIT3: PEHO syndrome (ORPHA:2836, frequent)
- CCDC39: primary ciliary dyskinesia 14 (OMIM:613807, 21/21)
- MANBA: Beta-mannosidosis (ORPHA:118, very frequent)
- ADNP: ADNP-related multiple congenital anomalies - intellectual disability - autism spectrum disorder (OMIM:615873, 1/10)
- UBA2: ACCES syndrome (OMIM:619959, 1/1)
- HACD1: Congenital fiber-type disproportion myopathy (ORPHA:2020, occasional)
- FUCA1: fucosidosis (OMIM:230000)
- SLC1A4: Spastic tetraplegia-thin corpus callosum-progressive postnatal microcephaly syndrome (ORPHA:447997, occasional)
- RYR1: Congenital myopathy with myasthenic-like onset (ORPHA:424107, frequent); congenital multicore myopathy with external ophthalmoplegia (OMIM:255320, 9/17); Congenital multicore myopathy with external ophthalmoplegia (ORPHA:98905, occasional)
- REL: 2p15p16.1 microdeletion syndrome (ORPHA:261349, frequent)
- MCM4: primary immunodeficiency with natural-killer cell deficiency and adrenal insufficiency (OMIM:609981, 1/7)
- PWRN1: Prader-Willi syndrome (OMIM:176270, frequent)
- TCF3: Autosomal non-syndromic agammaglobulinemia (ORPHA:33110, very frequent)
- METTL27: Williams syndrome (ORPHA:904, occasional)
- BLNK: Autosomal non-syndromic agammaglobulinemia (ORPHA:33110, very frequent)
- PIGP: Early infantile developmental and epileptic encephalopathy (ORPHA:1934, frequent)
- EHMT1: Kleefstra syndrome 1 (OMIM:610253, frequent)
- DNAAF6: ciliary dyskinesia, primary, 36, X-linked (OMIM:300991, 4/4)
- PTCRA: immunodeficiency 126, susceptibility to (OMIM:620931, 1/1)
- TCEAL1: neurodevelopmental disorder with gait disturbance, dysmorphic facies, and behavioral abnormalities, X-linked (OMIM:301094, 2/7)
- TGFB1: Cystic fibrosis (ORPHA:586, very frequent); inflammatory bowel disease, immunodeficiency, and encephalopathy (OMIM:618213, 1/3)
- EXOSC9: pontocerebellar hypoplasia, type 1D (OMIM:618065, 1/3)
- SAMD9L: Ataxia-pancytopenia syndrome (ORPHA:2585, frequent)
- CLCN7: Autosomal recessive malignant osteopetrosis (ORPHA:667, very frequent)
- NAE1: neurodevelopmental disorder with dysmorphic facies and ischiopubic hypoplasia (OMIM:620210, 4/4)
- WASHC5: 3C syndrome (ORPHA:7, frequent)
- OCA2: Prader-Willi syndrome due to maternal uniparental disomy of chromosome 15 (ORPHA:98754, frequent); Prader-Willi syndrome due to paternal deletion of 15q11q13 type 2 (ORPHA:177904, frequent); Prader-Willi syndrome due to paternal deletion of 15q11q13 type 1 (ORPHA:177901, frequent)
- CD8A: susceptibility to respiratory infections associated with CD8alpha chain mutation (OMIM:608957)
- DPM2: Congenital muscular dystrophy with intellectual disability and severe epilepsy (ORPHA:329178, occasional)
- TYMS (thymidylate synthetase): Dyskeratosis congenita (ORPHA:1775, frequent)
- OAS1: pulmonary alveolar proteinosis with hypogammaglobulinemia (OMIM:618042, 3/3)
- TRPS1: trichorhinophalangeal syndrome type I (OMIM:190350)
- CTSC: Papillon-Lefèvre syndrome (ORPHA:678, frequent)
- EIF4H: Williams syndrome (ORPHA:904, occasional)
- TNNI3: Familial isolated restrictive cardiomyopathy (ORPHA:75249, occasional)
- CEACAM6: Cystic fibrosis (ORPHA:586, very frequent)
- MAGEL2: Prader-Willi syndrome (OMIM:176270, frequent); Schaaf-Yang syndrome (ORPHA:398069, occasional); Prader-Willi syndrome due to maternal uniparental disomy of chromosome 15 (ORPHA:98754, frequent); 2 more
- KAT6A: autosomal dominant intellectual disability-craniofacial anomalies-cardiac defects syndrome (OMIM:616268, 1/4)
- POLR3A: Wiedemann-Rautenstrauch syndrome (OMIM:264090)
- TCIRG1: Autosomal recessive malignant osteopetrosis (ORPHA:667, very frequent)
- CLEC7A: Chronic mucocutaneous candidiasis (ORPHA:1334, occasional)
- CTBP1: Wolf-Hirschhorn syndrome (ORPHA:280, occasional)
- NPM1: Dyskeratosis congenita (ORPHA:1775, frequent)
- RAG2: combined cellular and humoral immune defects with granulomas (OMIM:233650)
- SNX10: Autosomal recessive malignant osteopetrosis (ORPHA:667, very frequent)
- ARID2: Coffin-Siris syndrome 6 (OMIM:617808, 1/1)
- NME8: primary ciliary dyskinesia 6 (OMIM:610852)
- TRIP4: Congenital muscular dystrophy-respiratory failure-skin abnormalities-joint hyperlaxity syndrome (ORPHA:486815, frequent)
- BCL10: MALT lymphoma (ORPHA:52417, occasional)
- MSN: combined immunodeficiency due to moesin deficiency (OMIM:300988)
- H4C5: Tessadori-Van Haaften neurodevelopmental syndrome 3 (OMIM:619950, 1/17)
- LIG4 (DNA ligase 4): DNA ligase IV deficiency (OMIM:606593, 1/4)
- ARID1B: Coffin-Siris syndrome 1 (OMIM:135900, 1/9)
- TERC: Dyskeratosis congenita (ORPHA:1775, frequent)
- TET2: immunodeficiency 75 (OMIM:619126, 3/3)
- MKRN3: Prader-Willi syndrome (OMIM:176270, frequent)
- IL6ST: hyper-IgE recurrent infection syndrome 4, autosomal recessive (OMIM:618523, 1/1)
- TOP2B: B-cell immunodeficiency, distal limb anomalies, and urogenital malformations (OMIM:609296, 3/3)
- GCLC: Cystic fibrosis (ORPHA:586, very frequent)
- TBL2: Williams syndrome (ORPHA:904, occasional)
- STAT3: Autosomal dominant hyper-IgE syndrome due to STAT3 deficiency (ORPHA:2314, very frequent)
- HMOX1: Cystic fibrosis (ORPHA:586, very frequent)
- DMXL2 (Dmx like 2): Early infantile developmental and epileptic encephalopathy (ORPHA:1934, frequent)
- KCNN4: Cystic fibrosis (ORPHA:586, very frequent)
- TPM3: Congenital fiber-type disproportion myopathy (ORPHA:2020, occasional)
- DPYSL5: 3C syndrome (ORPHA:7, frequent)
- MIF: Cystic fibrosis (ORPHA:586, very frequent)
- PPP1R21: neurodevelopmental disorder with hypotonia, facial dysmorphism, and brain abnormalities (OMIM:619383, 4/9)
- MGP (matrix Gla protein): Keutel syndrome (ORPHA:85202, frequent)
- UHRF1: ICF syndrome (ORPHA:2268, very frequent)
- CFAP298: primary ciliary dyskinesia 26 (OMIM:615500)
- OCRL: Oculocerebrorenal syndrome of Lowe (ORPHA:534, occasional)
- CHAMP1: neurodevelopmental disorder with hypotonia, impaired language, and dysmorphic features (OMIM:616579, 3/5)
- RAC2: immunodeficiency 73b with defective neutrophil chemotaxis and lymphopenia (OMIM:618986, 3/3); immunodeficiency 73c with defective neutrophil chemotaxis and hypogammaglobulinemia (OMIM:618987, 2/2)
- ECM1: Lipoid proteinosis (ORPHA:530, frequent)
- IKBKB: immunodeficiency 15a (OMIM:618204, 2/4)
- TBCE: Sanjad-Sakati syndrome (ORPHA:2323, frequent)
- RAB3GAP2: Martsolf syndrome 1 (OMIM:212720)
- WAS: Wiskott-Aldrich syndrome (ORPHA:906, very frequent)
- UBE2A: X-linked intellectual disability, Nascimento type (ORPHA:163956, occasional)
- ROR2: Autosomal recessive Robinow syndrome (ORPHA:1507, occasional)
- CREBBP: Rubinstein-Taybi syndrome due to 16p13.3 microdeletion (ORPHA:353281, frequent); Rubinstein-Taybi syndrome due to CREBBP mutations (ORPHA:353277, frequent)
- ODAD1: primary ciliary dyskinesia 20 (OMIM:615067)
- BCL11A: 2p15p16.1 microdeletion syndrome (ORPHA:261349, frequent)
- SERPINA1: Cystic fibrosis (ORPHA:586, very frequent)
- INPPL1: opsismodysplasia (OMIM:258480); Opsismodysplasia (ORPHA:2746, frequent)
- IL17RA: immunodeficiency 51 (OMIM:613953, occasional); Chronic mucocutaneous candidiasis (ORPHA:1334, occasional)
- GTF2IRD2: Williams syndrome (ORPHA:904, occasional)
- HLA-B: Stevens-Johnson syndrome (ORPHA:36426, occasional)
- SP110: Hepatic veno-occlusive disease-immunodeficiency syndrome (ORPHA:79124, frequent)
- RIPK1: immunodeficiency 57 (OMIM:618108, 3/4)
- MBTPS2 (membrane bound transcription factor peptidase, site 2): Ichthyosis follicularis-alopecia-photophobia syndrome (ORPHA:2273, frequent)
- SDCCAG8: Bardet-Biedl syndrome 16 (OMIM:615993, 1/2)
- ITGA3: epidermolysis bullosa, junctional 7, with interstitial lung disease and nephrotic syndrome (OMIM:614748, 2/3)
- CRKL: Distal 22q11.2 microdeletion syndrome (ORPHA:261330, occasional)
- UFC1: neurodevelopmental disorder with spasticity and poor growth (OMIM:618076, 1/8)
- SLC52A3 (solute carrier family 52 member 3): Brown-Vialetto-van Laere syndrome 1 (OMIM:211530)
- SLC32A1: Early infantile developmental and epileptic encephalopathy (ORPHA:1934, frequent)
- LRRC8A: Autosomal non-syndromic agammaglobulinemia (ORPHA:33110, very frequent)
- VPS35L: 3C syndrome (ORPHA:7, frequent)
- DDX59: orofaciodigital syndrome V (OMIM:174300, 1/3)
- CIITA: Immunodeficiency by defective expression of MHC class II (ORPHA:572, very frequent)
- TPM2: Congenital fiber-type disproportion myopathy (ORPHA:2020, occasional)
- UNC13A (unc-13 homolog A): neurodevelopmental disorder with hypotonia, epilepsy, and absent speech (OMIM:621455, 1/1)
- POLR2A: neurodevelopmental disorder with hypotonia and variable intellectual and behavioral abnormalities (OMIM:618603, 8/14)
- GNAO1: Early infantile developmental and epileptic encephalopathy (ORPHA:1934, frequent)
- TLL1: Atrial septal defect, ostium primum type (ORPHA:99106, frequent)
- SLC9A3: Cystic fibrosis (ORPHA:586, very frequent)
- FBLN5: cutis laxa, autosomal recessive, type 1A (OMIM:219100, 4/4)
- GNPTAB: Mucolipidosis type II (ORPHA:576, occasional)
- TP73: ciliary dyskinesia, primary, 47, and lissencephaly (OMIM:619466, 6/6)
- CD3D: immunodeficiency 19 (OMIM:615617)
- COG4: COG4-congenital disorder of glycosylation (OMIM:613489, 1/1)
- PGM3: PGM3-CDG (ORPHA:443811, very frequent); immunodeficiency 23 (OMIM:615816, 9/9)
- DEPDC5: developmental and epileptic encephalopathy 111 (OMIM:620504, 1/1)
- ASAH1: spinal muscular atrophy-progressive myoclonic epilepsy syndrome (OMIM:159950, 3/6)
- EPG5: Vici syndrome (OMIM:242840); neurodevelopmental disorder with parkinsonism or other movement abnormalities (OMIM:621506, 11/11); Vici syndrome (ORPHA:1493, very frequent)
- RMP64: anauxetic dysplasia 3 (OMIM:618853, 2/5)
- TIMMDC1: mitochondrial complex I deficiency, nuclear type 31 (OMIM:618251, 1/3)
- GBA1: Gaucher disease type 3 (ORPHA:77261, occasional); Gaucher disease type 2 (ORPHA:77260, frequent)
- MYPN: Familial isolated restrictive cardiomyopathy (ORPHA:75249, occasional)
- DNAJC30: Williams syndrome (ORPHA:904, occasional)
- B2M: hypoproteinemia, hypercatabolic (OMIM:241600)
- SNHG14: Prader-Willi syndrome (OMIM:176270, frequent)
- CTC1: Dyskeratosis congenita (ORPHA:1775, frequent)
- DNAH5 (dynein axonemal heavy chain 5): primary ciliary dyskinesia 3 (OMIM:608644)
- CD3E: immunodeficiency 18 (OMIM:615615)
- NDN: Prader-Willi syndrome due to maternal uniparental disomy of chromosome 15 (ORPHA:98754, frequent); Prader-Willi syndrome due to paternal deletion of 15q11q13 type 2 (ORPHA:177904, frequent); Prader-Willi syndrome due to paternal deletion of 15q11q13 type 1 (ORPHA:177901, frequent)
- MAP3K20: Congenital fiber-type disproportion myopathy (ORPHA:2020, occasional)
- DONSON: Meier-Gorlin syndrome 10 (OMIM:621528, 1/1)
- ELP1 (elongator acetyltransferase complex subunit 1): Familial dysautonomia (ORPHA:1764, frequent)
- FLNC: Familial isolated restrictive cardiomyopathy (ORPHA:75249, occasional)
- CARD11: severe combined immunodeficiency due to CARD11 deficiency (OMIM:615206, 1/1)
- COL4A5: X-linked Alport syndrome-diffuse leiomyomatosis (ORPHA:1018, occasional)
- ISCA2: Multiple mitochondrial dysfunctions syndrome type 4 (ORPHA:457406, occasional)
- IGH: MALT lymphoma (ORPHA:52417, occasional)
- SCN10A: Primary erythromelalgia (ORPHA:90026, occasional)
- VPS33A: mucopolysaccharidosis-plus syndrome (OMIM:617303, 18/18); Mucopolysaccharidosis-like syndrome with congenital heart defects and hematopoietic disorders (ORPHA:505248, very frequent)
- KMT2D: choanal atresia-athelia-hypothyroidism-delayed puberty-short stature syndrome (OMIM:620186, 1/9)
- PARN: Dyskeratosis congenita (ORPHA:1775, frequent)
- TSC2: Lymphangioleiomyomatosis (ORPHA:538, occasional)
- NPAP1: Prader-Willi syndrome (OMIM:176270, frequent)
- HFE: Cystic fibrosis (ORPHA:586, very frequent)
- CACNA1B: neurodevelopmental disorder with seizures and nonepileptic hyperkinetic movements (OMIM:618497, 5/5)
- FBXO28: developmental and epileptic encephalopathy 100 (OMIM:619777, 2/9)
- IL17F: Chronic mucocutaneous candidiasis (ORPHA:1334, occasional)
- IFT122: cranioectodermal dysplasia 1 (OMIM:218330, 1/2)
- GFM2: combined oxidative phosphorylation deficiency 39 (OMIM:618397, 1/2)
- IL21R: cryptosporidiosis-chronic cholangitis-liver disease syndrome (OMIM:615207, 5/5)
- NHEJ1: Cernunnos-XLF deficiency (OMIM:611291, 1/1)
- SPINK5: Netherton syndrome (OMIM:256500, 12/16)
- RAG1: combined cellular and humoral immune defects with granulomas (OMIM:233650)
- MKRN3-AS1: Prader-Willi syndrome (OMIM:176270, frequent)
- ARX: Early infantile developmental and epileptic encephalopathy (ORPHA:1934, frequent)
- WDR83OS: neurodevelopmental disorder with variable familial hypercholanemia (OMIM:621016, 1/8)
- GTF2I: Williams syndrome (ORPHA:904, occasional)
- IER3IP1: microcephaly, epilepsy, and diabetes syndrome 1 (OMIM:614231)
- NXN: Autosomal recessive Robinow syndrome (ORPHA:1507, occasional)
- TTC12: ciliary dyskinesia, primary, 45 (OMIM:618801)
- NCF1: Chronic granulomatous disease (ORPHA:379, very frequent); Williams syndrome (ORPHA:904, occasional)
- SLC26A9: Cystic fibrosis (ORPHA:586, very frequent)
- GRM7: Early infantile developmental and epileptic encephalopathy (ORPHA:1934, frequent)
- DRC2: primary ciliary dyskinesia 27 (OMIM:615504, 1/1)
- FOXP3 (forkhead box P3): Immune dysregulation-polyendocrinopathy-enteropathy-X-linked syndrome (ORPHA:37042, occasional)
- ZBTB24: ICF syndrome (ORPHA:2268, very frequent)
- USB1: Dyskeratosis congenita (ORPHA:1775, frequent)
- MYSM1: bone marrow failure syndrome 4 (OMIM:618116)
- CPLX1: Wolf-Hirschhorn syndrome (ORPHA:280, occasional)
- MTM1: X-linked centronuclear myopathy (ORPHA:596, frequent)
- NCF2: Chronic granulomatous disease (ORPHA:379, very frequent)
- KIF20A: Familial isolated restrictive cardiomyopathy (ORPHA:75249, occasional)
- SIK1: Early infantile developmental and epileptic encephalopathy (ORPHA:1934, frequent)
- PLP1: Spastic paraplegia type 2 (ORPHA:99015, occasional)
- IGHG2: Recurrent infections associated with rare immunoglobulin isotypes deficiency (ORPHA:183675, frequent)
- AK2: Reticular dysgenesis (ORPHA:33355, very frequent)
- EDNRA: Cystic fibrosis (ORPHA:586, very frequent)
- SIM1: SIM1-related Prader-Willi-like syndrome (ORPHA:398079, occasional)
- ARSL: Brachytelephalangic chondrodysplasia punctata (ORPHA:79345, occasional)
- TRIP11: Odontochondrodysplasia 1 (OMIM:184260, 1/10)
- SLC41A1 (solute carrier family 41 member 1): nephronophthisis-like nephropathy 2 (OMIM:619468, 2/2)
- DKC1: Dyskeratosis congenita (ORPHA:1775, frequent)
- COL4A6: X-linked Alport syndrome-diffuse leiomyomatosis (ORPHA:1018, occasional)
- GUSB: Mucopolysaccharidosis type 7 (ORPHA:584, very frequent)
- SH3KBP1: immunodeficiency 61 (OMIM:300310, 2/2)
- IKZF1: Stevens-Johnson syndrome (ORPHA:36426, occasional)
- ATM: Ataxia-telangiectasia (ORPHA:100, very frequent)
- IKZF2: ICHAD syndrome (OMIM:621234, 1/1)
- RSPH4A: primary ciliary dyskinesia 11 (OMIM:612649)
- PRPS1 (phosphoribosyl pyrophosphate synthetase 1): Severe phosphoribosylpyrophosphate synthetase superactivity (ORPHA:411543, very rare)
- CLCA4: Cystic fibrosis (ORPHA:586, very frequent)
- ARPC5: immunodeficiency 113 with autoimmunity and autoinflammation (OMIM:620565, 2/2)
- RSPH9: primary ciliary dyskinesia 12 (OMIM:612650)
- CD3G: combined immunodeficiency due to CD3gamma deficiency (OMIM:615607, 2/2)
- PIK3R1: Autosomal non-syndromic agammaglobulinemia (ORPHA:33110, very frequent); Activated PI3K-delta syndrome 2 (ORPHA:693681, frequent); agammaglobulinemia 7, autosomal recessive (OMIM:615214)
- CYBC1: Chronic granulomatous disease (ORPHA:379, very frequent)
- PNKP: Early infantile developmental and epileptic encephalopathy (ORPHA:1934, frequent)
- TNNT2: Familial isolated restrictive cardiomyopathy (ORPHA:75249, occasional)
- PIK3CD: Autosomal non-syndromic agammaglobulinemia (ORPHA:33110, very frequent); Activated PI3K-delta syndrome 1 (ORPHA:693661, very frequent); immunodeficiency 14 (OMIM:615513, 17/17)
- SCN9A: Primary erythromelalgia (ORPHA:90026, occasional)
- WAC: Facial dysmorphism-developmental delay-behavioral abnormalities syndrome due to WAC point mutation (ORPHA:466950, occasional)
- LETM1: Wolf-Hirschhorn syndrome (ORPHA:280, occasional)
- CCBE1: Hennekam syndrome (ORPHA:2136, frequent)
- SLC46A1: Hereditary folate malabsorption (ORPHA:90045, occasional)
- RHOBTB2: Early infantile developmental and epileptic encephalopathy (ORPHA:1934, frequent)
- FCGR3A: autosomal recessive primary immunodeficiency with defective spontaneous natural killer cell cytotoxicity (OMIM:615707)
- NGLY1: Alacrimia-choreoathetosis-liver dysfunction syndrome (ORPHA:404454, occasional); congenital disorder of deglycosylation 1 (OMIM:615273, 1/2)
- TRAIP: Seckel syndrome 9 (OMIM:616777, 2/3)
- CACNA1E: Early infantile developmental and epileptic encephalopathy (ORPHA:1934, frequent)

Phenotype: Recurrent respiratory infections
An increased susceptibility to respiratory infections as manifested by a history of recurrent respiratory infections.
Identifier: HP:0002205
Synonyms: Frequent respiratory infections; Multiple respiratory infections; respiratory infections, recurrent; Susceptibility to respiratory infections
Parent terms: is a Recurrent infections; is a Respiratory tract infection
Child terms with annotated genes: Recurrent lower respiratory tract infections (278); Recurrent upper respiratory tract infections (193); Recurrent infections due to aspiration (2); Recurrent streptococcus pneumoniae infections (4); Recurrent sinopulmonary infections (75); Recurrent bronchopulmonary infections (17); Recurrent acute respiratory tract infection (1)
